# cleft lip

Organism: Danio rerio
Source: Alliance of Genome Resources disease annotations
Evidence codes: IEA electronic annotation

An orofacial cleft that is characterized by a congenital defect in the upper lip where the maxillary prominence fails to merge with the merged medial nasal prominences.

Associated genes (24):
- bmp4 (bone morphogenetic protein 4): implicated via orthology, IEA based on BMP4 (Hsa)
- cdh1 (cadherin 1, type 1, E-cadherin (epithelial)): implicated via orthology, IEA based on CDH1 (Hsa)
- col21a1 (collagen, type XXI, alpha 1): implicated via orthology, IEA based on COL21A1 (Hsa)
- fgf1a (fibroblast growth factor 1a): implicated via orthology, IEA based on FGF1 (Hsa)
- fgf1b (fibroblast growth factor 1b): implicated via orthology, IEA based on FGF1 (Hsa)
- fgfr1a (fibroblast growth factor receptor 1a): implicated via orthology, IEA based on FGFR1 (Hsa)
- fgfr1b (fibroblast growth factor receptor 1b): implicated via orthology, IEA based on FGFR1 (Hsa)
- gdf6a (growth differentiation factor 6a): implicated via orthology, IEA based on GDF6 (Hsa)
- gdf6b (growth differentiation factor 6b): implicated via orthology, IEA based on GDF6 (Hsa)
- irf6 (interferon regulatory factor 6): implicated via orthology, IEA based on IRF6 (Hsa), Irf6 (Mmu)
- kif7 (kinesin family member 7): implicated via orthology, IEA based on KIF7 (Hsa)
- msx1a (muscle segment homeobox 1a): implicated via orthology, IEA based on MSX1 (Hsa)
- mthfd1a (methylenetetrahydrofolate dehydrogenase (NADP+ dependent) 1a, methenyltetrahydrofolate cyclohydrolase, formyltetrahydrofolate synthetase): implicated via orthology, IEA based on MTHFD1 (Hsa)
- mthfd1b (methylenetetrahydrofolate dehydrogenase (NADP+ dependent) 1b): implicated via orthology, IEA based on MTHFD1 (Hsa)
- mthfr (methylenetetrahydrofolate reductase (NAD(P)H)): implicated via orthology, IEA based on MTHFR (Hsa)
- nectin1a (nectin cell adhesion molecule 1a): implicated via orthology, IEA based on NECTIN1 (Hsa)
- nectin1b (nectin cell adhesion molecule 1b): implicated via orthology, IEA based on NECTIN1 (Hsa)
- nog1 (noggin 1): implicated via orthology, IEA based on NOG (Hsa)
- nog3 (noggin 3): implicated via orthology, IEA based on NOG (Hsa)
- pomt1 (protein-O-mannosyltransferase 1): implicated via orthology, IEA based on POMT1 (Hsa)
- sdc2 (syndecan 2): implicated via orthology, IEA based on SDC2 (Hsa)
- si:dkey-30c15.12 (si:dkey-30c15.12): implicated via orthology, IEA based on CDH1 (Hsa)
- slc19a1 (solute carrier family 19 member 1): implicated via orthology, IEA based on SLC19A1 (Hsa)
- tox3 (TOX high mobility group box family member 3): implicated via orthology, IEA based on TOX3 (Hsa)

Further genes annotated to more specific terms (14):
- flnbb (filamin B b)
- b3glcta (beta 3-glucosyltransferase a)
- arhgap29a (Rho GTPase activating protein 29a)
- b3glctb (beta 3-glucosyltransferase b)
- meis2a (Meis homeobox 2a)
- tp63 (tumor protein p63)
- chuk (component of inhibitor of nuclear factor kappa B kinase complex)
- grhl3 (grainyhead like transcription factor 3)
- flnba (filamin B a)
- ripk4 (receptor-interacting serine-threonine kinase 4)
- meis2b (Meis homeobox 2b)
- ctnnd1 (catenin delta 1)
- yap1 (Yes1 associated transcriptional regulator)
- arhgap29b (Rho GTPase activating protein 29b)

Identifier: DOID:9296
Synonyms: cheiloschisis; Cleft Lips; Cleft lip with or without cleft palate; complete unilateral cleft lip; Harelip; hare lip
Parent terms: is a orofacial cleft; is a Mouth Abnormalities; is a lip disease
Child terms with annotated genes: popliteal pterygium syndrome (3); Van der Woude syndrome (2); Rapp-Hodgkin syndrome (1); EEC syndrome (3); Peters plus syndrome (2); orofacial cleft 11 (1); ankyloblepharon-ectodermal defects-cleft lip/palate syndrome (1); uveal coloboma-cleft lip and palate-intellectual disability (1); cleft palate, cardiac defects, and intellectual disability (2); Larsen syndrome (2); BILATERAL CLEFT LIP (3)
